Organism: Homo sapiens
Source: ChEA3 tissue library, fibroblast
Content: genes co-expressed with the factor in samples of this tissue

Co-expressed genes (300):
GAD1, CYCSP40, TAS2R63P, TRGV2, IL4, HOXD4, HOXD8, TRGV4, PLK5, TRGV1, CDK3, SP9, PRDX3P3, AP000322.53, CH507-396I9.3, RP11-598D12.4, RP11-114N19.5, AC009336.19, RP11-28O3.1, EN1, RPL23AP84, PRSS38, ADAMTSL1, GRK6P1, TRGV7,
HOXC4, HOXC5, NRN1, RP11-96J15.1, RBPMS2P1, FOXD1, CTD-2547E10.3, BMS1P22, HOXC8, RP5-905H7.10, HOXC6, SERPINB3, IRX1, IRX5, DOCK3, KRTAP4-11, ZBTB22, TVP23CP1, TENM2, RAD23B, METRNL, TAFA5, RPL19P14, FBXO31, HTRA1,
ISLR, RP13-362E11.3, ADAMTS3, IRF2BP1, KCNK2, TRAK1, RP11-392O18.2, MED28P1, LRP3, C11orf87, SBF1, HAND2, PITPNM1, FKBP8, RP11-409C19.2, AHNAK2, ADCY7, LNX1, KBTBD11, RCN3, XG, MYO1B, TMEM250, ANGPTL1, FUCA1P1,
RPS23P6, TDRD6, LNPEP, IRX2, SGCD, WDR82, GREM2, NDNF, ARHGAP12, NR1D2, RP11-578F21.1, AMPH, AC005776.1, AP002884.2, RP11-310H4.6, SPAG9, NR3C1, SLC9C1, RP1-106C24.1, TMEM119, FGFRL1, PPP1R9B, CERCAM, RP11-54D18.2, FYN,
RFLNA, CTD-2547E10.6, ITGA11, THRA, MXRA7, PKN1, CYTH3, SBF2, KDM5C, MAZ, ZNF653, RNF40, HDAC5, DDX6, UBL3, PSD3, RP11-745A24.1, PICALM, APBB1, TRIR, WRNIP1, ZNF787, UTRN, NBL1, CALM3,
SLC30A1, TOM1, PIK3R1, MYO1E, EVI5L, SETD7, BMPER, SPTAN1, ATP9A, GNAS, SPTBN1, GABRE, HMGB1P7, SPIRE1, MAN1A1, LONP1, HERC1, SLC22A15, COPZ2, AMFR, PLPP1, TLX2, MFAP5, HOXB8, ARHGAP35,
KIDINS220, FAM171A2, HOXB4, IDI2, EHBP1L1, ZBTB7B, FLRT2, ZBTB4, HEPH, PDS5A, ZIC1, TAOK2, UBE3C, RP11-366I13.3, MAP3K10, TENM3, MED13L, ATP11B, PDE4DIP, SPINK6, RALGAPB, LPGAT1, ADD1, ANK2, SETD3,
HECTD1, RABGAP1, SENP3, HSPB7, GPR68, CREBZF, PCNX1, LEMD2, CRY2, DTX3, CRYAB, STK11, MFN2, DVL1, BTG1, ZNF316, PWWP2B, NTF4, NEK7, FEM1B, BBC3, MYO1D, PURB, OTUD5, PEX5,
CDC14B, CTSZ, CCDC80, CGB7, MTND1P9, AL049758.2, KCTD17, NPAS1, WDFY3, SORCS2, PLEKHH3, ZFP91, PDZRN3, BCL2L1, FAM168A, HDLBP, EXOC4, PIK3R2, KRTAP7-1, PLEKHG4, KCTD4, ZFYVE9, VSTM2L, BLTP1, MIB2,
BRD2, NR1D1, TBC1D10B, LRRFIP2, TBC1D9, RLIM, TWIST1, JPH2, PIP4K2B, ESYT2, VGLL3, MIA-RAB4B, GNA11, RTN4RL1, CLTC, SYNE1, NOMO1, PPP1R37, BLTP2, HMCN1, ITGBL1, LAMA4, TEF, LRRC15, EFR3A,
ATP8B2, FAT4, PCSK1N, ASCL5, AKT1, CBLB, NOTCH2, CDK16, MCL1, HHIPL1, GPRASP1, STAG1, VOPP1, GS1-111G14.1, RP11-989E6.11, SLC66A2, TGFBR3, TLN2, HOXD9, PGF, TSHZ2, KLHL11, CLPB, ZNF777, BIRC6,
ZNF205, TMEM240, HLF, PARP11, SERTAD2, COL8A1, RC3H2, RAB23, KRT8P41, IGFBP3, REV3L, RCAN2, ECM2, ABHD17A, HIVEP2, TTC7A, FGF14, STMN2, PELI3, SMIM18, PARP10, NKX2-6, RAB35, HCG4, GDPD5

Transcription factor: HOXD3 (homeobox D3)
